Organism: Mus musculus (genes given as human orthologs)
Source: Harmonizome dataset MPO Gene-Phenotype Associations
Set type: phenotype
Association: gene-phenotype associations from phenotyping studies of knockout mice
Measurement: association by various assays depending on phenotype

Genes (15):
- SCTR (secretin receptor)
- SLC12A1 (solute carrier family 12 member 1)
- NFE2L2 (NFE2 like bZIP transcription factor 2)
- PPP3CA (protein phosphatase 3 catalytic subunit alpha)
- CLCN5 (Cl-/H+ antiporter 5)
- HSD11B2 (hydroxysteroid 11-beta dehydrogenase 2)
- UPK2 (uroplakin 2)
- ADCY6 (adenylate cyclase 6)
- UMOD (uromodulin)
- SLC14A1 (solute carrier family 14 member 1 (Kidd blood group))
- HRAS (HRas proto-oncogene, GTPase)
- AKR1B1 (aldo-keto reductase family 1 member B)
- AGTR1 (angiotensin II receptor type 1)
- GATM (glycine amidinotransferase)
- BCAT2 (branched chain amino acid transaminase 2)

Gene list: decreased urine creatinine level
a reduced amount of creatinine in the urine compared to the normal state (Mammalian Phenotype Ontology, MP_0011471)
Link: http://www.informatics.jax.org/searches/Phat.cgi?id=MP:0011471
